Organism: Homo sapiens
Source: Probes & Drugs

Targets (7):
- ABCB11 (ATP binding cassette subfamily B member 11): biochemical pActivity 5.15
- SSTR4 (somatostatin receptor 4): biochemical pActivity 4.1
- TBXA2R (thromboxane A2 receptor): biochemical pActivity 4.6
- ADRA1B (adrenoceptor alpha 1B): biochemical pActivity 4.3
- CCKBR (cholecystokinin B receptor): biochemical pActivity 4.9
- RXFP1 (relaxin family peptide receptor 1): agonist; biochemical pActivity 7.8; cellular pActivity 7.8
- GABRB1 (gamma-aminobutyric acid type A receptor subunit beta1): biochemical pActivity 4.5

Compound: AZD5462
